Butanoate metabolism
Homo sapiens, EHMN, ConsensusPathDB

Genes (23):
BDH1 SLC25A10 BDH2 OXCT2 ECHS1 ECHDC2 ALDH7A1 HADHB SLC16A3 ALDH1B1 ACSM1 SLC13A3 ACADS ALDH2 SLC13A2 AADAT HMGCS2 SLC16A1 EHHADH HADHA OXCT1 DBI SLC16A7
